Organism: Homo sapiens
Source: Harmonizome dataset TISSUES Text-mining Tissue Protein Expression Evidence Scores
Set type: tissue
Association: protein-tissue associations from automated text-mining of biomedical literature
Measurement: association by text-mining

Genes (36):
EGR4 RNF112 CARD16 NAA10 MLNR ID4 FAT1 KLK15 EGR3 FXYD1 NTS CA13 PORCN CHAT CNOT2 ID2 CHRFAM7A ESR2 BCS1L SLC17A7 SLC17A6 GHSR PVALB FOS TPH1
CA4 CALCA PYY EGR1 PYGB PYGL PYGM PPY OPRM1 SST TAC1

Gene list: lateral amygdaloid nucleus
A nucleus in the basolateral part of the amygdaloid body. (BRENDA Tissue and Enzyme Source Ontology, BTO_0002704)
